# endoplasmic reticulum-golgi intermediate compartment membrane

Organism: Homo sapiens
Source: Harmonizome dataset COMPARTMENTS Text-mining Protein Localization Evidence Scores
Set type: cellular component
Association: protein-cellular component associations from automated text-mining of biomedical literature
Measurement: association by text-mining

The lipid bilayer surrounding any of the compartments of the endoplasmic reticulum (ER)-Golgi intermediate compartment system. (Gene Ontology, GO_0033116)

Genes (17):
- ZFPL1 (zinc finger protein like 1)
- ERGIC2 (ERGIC and golgi 2)
- TRAPPC9 (trafficking protein particle complex subunit 9)
- GOLGA2 (golgin A2)
- ARF4 (ARF GTPase 4)
- LMAN1 (lectin, mannose binding 1)
- RAB2A (RAB2A, member RAS oncogene family)
- SEC24B (SEC24 homolog B, COPII component)
- KDELR1 (KDEL endoplasmic reticulum protein retention receptor 1)
- EXO1 (exonuclease 1)
- ARF1 (ARF GTPase 1)
- PSEN1 (presenilin 1)
- GAD2 (glutamate decarboxylase 2)
- DCTN1 (dynactin subunit 1)
- EZR (ezrin)
- GAPDH (glyceraldehyde-3-phosphate dehydrogenase)
- CTSB (cathepsin B)
